# negative regulation of insulin secretion involved in cellular response to glucose stimulus

Organism: Gallus gallus
Source: Gene Ontology annotations
Aspect: biological process
Evidence codes: IEA electronic annotation

Any process that decreases the frequency, rate or extent of the regulated release of insulin that contributes to the response of a cell to glucose.

Genes annotated directly (2):
- ADRA2A (adrenoceptor alpha 2A): involved in, IEA
- KLF7 (Kruppel like factor 7): involved in, IEA

Identifier: GO:0061179
Synonyms: negative regulation of insulin secretion involved in cellular response to glucose
Parent terms: is a negative regulation of insulin secretion; is a negative regulation of response to stimulus; is a regulation of insulin secretion involved in cellular response to glucose stimulus
Regulates: negatively regulates insulin secretion involved in cellular response to glucose stimulus
